Structure: Pcd21 neuroblast
Species: Drosophila melanogaster
Database: Alliance of Genome Resources curated wild-type expression
Description: Neuroblast 21 of the dorsal central protocerebrum.
Identifier: FBbt:00005998
Parent terms: is a dorsal central protocerebral neuroblast

Genes expressed here (1):
- tll (tailless): (embryonic stage 10, in situ reporter) PMID:12835380; (embryonic stage 11, in situ reporter) PMID:12835380
